Transcription factor: RUNX2 (RUNX family transcription factor 2)
Species: Homo sapiens
Database: ChEA3 tissue library, prostate
Content: genes co-expressed with the factor in samples of this tissue

Co-expressed genes (299):
BACH2, MACC1, CCDC146, SMCO2, ITGB8, GALNT5, TNFAIP3, SLC20A2, CEACAM1, FBXW10B, NAV2, IL7, ELK3, CLDN1, ITGA2, TNFRSF21, CD59, TLR2, LYST, SLC14A1, EDN1, PRDM1, FOXQ1, SGMS2, CD55,
C3orf52, KLF5, TIAM1, CREB5, HIVEP2, NPAS2, SGPP2, TACSTD2, ARAP2, OTUD4, DST, GRAMD2B, GAREM1, SMAD3, PTPRK, TAB2, RNASE7, ADAMTS9, INPP1, ZSWIM6, DRAM1, NDUFB4P11, ETS2, SOX7, AKIRIN2,
MPZL2, ETV6, HBEGF, SMURF1, MALL, RNF217, MAST4, SERTAD2, GADD45A, PPP4R4, FAS, TRAF1, IFNGR1, NFE2L2, B3GNT7, ERAP1, ADGRF1, RGCC, RPS2P44, LOXL4, RARB, NRP2, CYLD, PLEKHA2, HAS2,
CD44, MAP3K1, RPL23AP55, NHS, SLC9C1, NTF3, MAPK6P3, TPM4, MYO1B, IRF2, KRT23, SNX9, RPL7P25, USP53, DHRS9, OR2A7, NR1D1, ZNF267, MXD1, MET, KLF10, SESTD1, IFNE, SERPINB1, ARHGAP21,
VGLL1, PIP5K1B, ACVR1, PLEKHG1, SNCAIP, KIAA0040, KRTAP3-1, ETS1, HCAR3, SLC28A3, NRG1, ELF1, CPEB2, RP11-15J10.1, CCN4, HCAR2, FLRT3, DAPP1, GCSAM, RASA2, MOSMO, AC096579.13, DTX4, CAB39, IRAK2,
TMEM265, GJB4, GABRP, RP11-792A8.3, RP3-389A20.5, LIPM, HECA, CD40, CLCA4, RP11-640B6.1, KDM7A, MUC4, PSTPIP2, CYP4F11, RP11-113K21.3, MYZAP, AC114812.10, OR2A3P, SACK1B, USP31, RARRES1, PELI1, ADCY10P1, RAD51AP2, SNAI2,
RP11-247I13.6, CTD-2339M3.1, CLIC6, BMP2, SUMO4, ZBTB7C, PHLDB2, HIVEP1, NIPAL4, AHR, LMO2, NFKB1, MMP10, RP11-530N7.2, KCTD14, LAYN, FRMD6, LMO7, CLCF1, RPL17P11, TNC, AGO2, RP11-62J1.3, GJA1, ITPRIPL2,
AC013444.1, CEACAM6, SLK, GLI3, IFNGR2, GCLM, TRAF3IP3, PTPN12, PTGS2, GAB1, ARL14, KLK10, TIAM2, WARS1P1, EVX2, PLAGL1, CAMK1G, MTRF1L, PLIN2, TMEM238L, CCL2, SPRED2, PIM1, ARHGAP42, RESF1,
RP11-314N13.10, PLCXD2, MYO5B, RP11-385D13.1, SYNJ2, KPNA7, KLF3, ITGA6, AIG1P1, GRHL1, ITGB3, WFDC2, TENT5A, IL13RA2, MTUS1, WWC2, ARHGEF28, MAP3K8, RCN1, GLIPR1, FBXO32, WNT16, ANXA1, RPL36AP33, CXCL17,
LCN2, GAN, HSPD1P21, PDLIM4, TMF1, LRRC1, RBMS1, HOXB2, DUOXA1, UGT1A5, LRRC4, MTSS1, PPTC7, IL6, GLIS3, CYP4F12, DOCK9, LRP4, SH3RF2, TRIB2, GPRC5A, NLGN4Y, KLF7, TMPRSS11D, MORC3,
RP11-136F16.2, BMAL2, HDX, TGIF1, STING1, OR2A13P, IFNWP19, INHBA, ITGAM, DSE, IFNWP2, NFKBIA, HRH1, TRAF3IP2, NCCRP1, TMPRSS11A, CEACAM5, XYLT1, ANO6, PGCKA1, AMPD3, PKMP3, HLA-G, KLF3P1, NAB1,
FABP5P5, GAPDHP49, RIPK4, DEFB1, FHL2, SERPINB2, GSAP, IL1R2, STOM, LGALS3, HLA-J, VSNL1, NOL4L, MMP3, VNN1, BCL2, TANK, SLFN5, SNRPCP3, ADGRF4, AC005105.2, BIRC3, IKZF2, TMEM217
